Organism: Mus musculus
Source: PathWhiz, Enrichment Map gene sets
Note: members projected from human orthologs

Genes (6):
Cyp2d22, Ugt1a9, Cyp3a16, Cyp2b10, Abcc2, Slc22a1

Pathway: Tramadol Metabolism Pathway
Identifier: PW000613
